Phenotype: swollen stubby vegetative cell
Species: Schizosaccharomyces pombe
Database: PomBase single-locus phenotype annotations
Description: A cell morphology phenotype in which a vegetative cell has a larger volume and cell diameter, but shorter cell length, than normal.
Identifier: FYPO:0002084
Synonyms: stubby cell with increased cell volume; swollen watermelon-shaped cell
Parent terms: is a stubby vegetative cell; is a swollen vegetative cell

Genes whose perturbation gives this phenotype (1):
- fab1 (1-phosphatidylinositol-3-phosphate 5-kinase Fab1): fab1delta (deletion, microscopy) PMID:25552606
